Curated Gene Ontology annotations of one organism
Evidence codes: EXP inferred from experiment

extracellular region (cellular component, GO:0005576)
- scpA (Kumamolisin-As): located in, EXP PMID:12513991

Organism: Alicyclobacillus sendaiensis
